# dendrite development (GO:0016358)

Organism: Homo sapiens
Source: miEAA, GO Annotations indirect mature

microRNAs (377):
hsa-miR-330-5p, hsa-miR-27a-3p, hsa-miR-6855-5p, hsa-miR-4498, hsa-miR-22-3p, hsa-miR-34a-5p, hsa-miR-302a-3p, hsa-miR-4753-5p, hsa-miR-4684-5p, hsa-miR-6737-3p, hsa-miR-4713-5p, hsa-miR-4499, hsa-miR-4706, hsa-miR-4488, hsa-miR-6890-5p, hsa-miR-127-5p, hsa-miR-3617-3p, hsa-miR-4698, hsa-miR-4758-5p, hsa-miR-1910-3p, hsa-miR-6817-3p, hsa-miR-580-3p, hsa-miR-411-5p, hsa-miR-155-5p, hsa-miR-6744-3p,
hsa-miR-1304-3p, hsa-let-7f-5p, hsa-miR-8485, hsa-miR-3667-3p, hsa-miR-137-3p, hsa-miR-3154, hsa-miR-4637, hsa-miR-4768-3p, hsa-miR-5703, hsa-miR-424-3p, hsa-miR-490-5p, hsa-miR-17-5p, hsa-miR-7157-5p, hsa-miR-3148, hsa-miR-26b-5p, hsa-miR-6889-5p, hsa-miR-6807-3p, hsa-miR-1296-3p, hsa-miR-487a-3p, hsa-miR-26a-5p, hsa-miR-432-5p, hsa-miR-7-1-3p, hsa-miR-562, hsa-miR-6073, hsa-miR-532-3p,
hsa-miR-145-5p, hsa-miR-3662, hsa-miR-424-5p, hsa-miR-130a-3p, hsa-miR-8063, hsa-miR-132-3p, hsa-miR-342-3p, hsa-miR-197-3p, hsa-miR-101-3p, hsa-miR-8089, hsa-miR-3612, hsa-miR-224-3p, hsa-miR-4772-3p, hsa-miR-665, hsa-miR-6838-5p, hsa-miR-615-3p, hsa-miR-3140-3p, hsa-miR-149-5p, hsa-miR-335-5p, hsa-miR-584-5p, hsa-miR-4313, hsa-miR-6867-5p, hsa-miR-3183, hsa-miR-6771-5p, hsa-miR-6890-3p,
hsa-miR-7111-3p, hsa-miR-6502-3p, hsa-miR-603, hsa-miR-6769b-3p, hsa-miR-4311, hsa-miR-618, hsa-miR-1260b, hsa-miR-8064, hsa-miR-670-3p, hsa-miR-6777-5p, hsa-miR-4465, hsa-miR-2278, hsa-miR-7110-3p, hsa-miR-6502-5p, hsa-miR-5584-5p, hsa-miR-6825-5p, hsa-miR-32-5p, hsa-miR-4749-5p, hsa-miR-4691-3p, hsa-miR-1827, hsa-miR-2277-5p, hsa-miR-5093, hsa-miR-510-3p, hsa-miR-664b-3p, hsa-miR-3620-3p,
hsa-miR-4495, hsa-miR-6816-5p, hsa-miR-3132, hsa-miR-6832-5p, hsa-miR-3196, hsa-miR-500a-5p, hsa-miR-3690, hsa-miR-382-3p, hsa-miR-4434, hsa-miR-3977, hsa-miR-3149, hsa-miR-940, hsa-miR-4757-5p, hsa-miR-4711-5p, hsa-miR-6885-5p, hsa-miR-4458, hsa-miR-3672, hsa-miR-568, hsa-miR-542-3p, hsa-miR-4516, hsa-miR-5697, hsa-miR-6516-5p, hsa-let-7c-5p, hsa-miR-4642, hsa-miR-151a-3p,
hsa-miR-766-3p, hsa-miR-519b-3p, hsa-miR-4712-3p, hsa-miR-4697-5p, hsa-miR-299-5p, hsa-miR-520d-3p, hsa-miR-3120-3p, hsa-miR-147a, hsa-miR-2682-3p, hsa-miR-4662a-5p, hsa-miR-23b-3p, hsa-miR-548f-3p, hsa-miR-567, hsa-let-7a-2-3p, hsa-miR-27b-3p, hsa-miR-4722-5p, hsa-miR-124-3p, hsa-miR-6884-3p, hsa-miR-3911, hsa-miR-484, hsa-miR-6889-3p, hsa-miR-4700-5p, hsa-miR-548az-3p, hsa-miR-579-3p, hsa-miR-302b-5p,
hsa-miR-4793-3p, hsa-let-7i-5p, hsa-miR-6511a-5p, hsa-miR-1297, hsa-miR-4656, hsa-miR-3974, hsa-miR-3927-3p, hsa-miR-30e-5p, hsa-miR-520a-3p, hsa-miR-373-3p, hsa-miR-9-5p, hsa-miR-506-3p, hsa-miR-1587, hsa-miR-1276, hsa-miR-328-5p, hsa-miR-8077, hsa-miR-92a-3p, hsa-miR-4709-3p, hsa-miR-1206, hsa-miR-380-3p, hsa-miR-508-5p, hsa-miR-302b-3p, hsa-miR-1268b, hsa-miR-3620-5p, hsa-miR-4327,
hsa-miR-6853-3p, hsa-miR-4762-5p, hsa-miR-4500, hsa-miR-6499-3p, hsa-miR-3688-3p, hsa-miR-7-2-3p, hsa-miR-1277-5p, hsa-miR-6829-5p, hsa-miR-376c-3p, hsa-miR-134-5p, hsa-miR-4484, hsa-miR-1-3p, hsa-miR-3180, hsa-miR-641, hsa-miR-7109-5p, hsa-miR-302c-3p, hsa-miR-6734-3p, hsa-miR-4429, hsa-miR-30b-5p, hsa-miR-92b-3p, hsa-miR-7106-5p, hsa-miR-144-3p, hsa-miR-1237-5p, hsa-miR-4282, hsa-miR-762,
hsa-miR-302d-5p, hsa-miR-196a-5p, hsa-miR-519a-3p, hsa-miR-548a-3p, hsa-miR-548ad-3p, hsa-miR-4649-3p, hsa-miR-25-3p, hsa-miR-3180-3p, hsa-miR-1268a, hsa-miR-548e-3p, hsa-miR-217-5p, hsa-miR-4310, hsa-miR-6819-3p, hsa-miR-6808-5p, hsa-miR-6884-5p, hsa-miR-758-5p, hsa-miR-326, hsa-miR-302d-3p, hsa-miR-7703, hsa-miR-6873-3p, hsa-miR-197-5p, hsa-miR-554, hsa-miR-6831-5p, hsa-miR-4786-5p, hsa-miR-154-3p,
hsa-miR-3646, hsa-miR-7847-3p, hsa-miR-218-2-3p, hsa-let-7d-5p, hsa-miR-15b-5p, hsa-miR-23a-3p, hsa-miR-361-5p, hsa-miR-6770-5p, hsa-miR-7155-5p, hsa-miR-548ar-3p, hsa-miR-3170, hsa-miR-106b-5p, hsa-miR-15a-5p, hsa-miR-339-5p, hsa-miR-497-5p, hsa-miR-519c-3p, hsa-miR-302e, hsa-let-7a-5p, hsa-miR-485-5p, hsa-miR-378g, hsa-miR-505-3p, hsa-miR-382-5p, hsa-miR-195-5p, hsa-miR-24-3p, hsa-miR-7112-3p,
hsa-miR-7160-5p, hsa-miR-3178, hsa-miR-367-3p, hsa-miR-1238-5p, hsa-miR-98-5p, hsa-miR-3908, hsa-let-7b-5p, hsa-miR-4781-3p, hsa-miR-6783-3p, hsa-miR-5197-5p, hsa-miR-4505, hsa-miR-296-3p, hsa-miR-539-5p, hsa-miR-6083, hsa-miR-493-3p, hsa-miR-3146, hsa-miR-6758-3p, hsa-miR-298, hsa-miR-3606-5p, hsa-miR-7157-3p, hsa-miR-4531, hsa-miR-338-3p, hsa-miR-6847-3p, hsa-miR-20a-5p, hsa-miR-4724-5p,
hsa-miR-4741, hsa-miR-222-3p, hsa-miR-551b-5p, hsa-miR-4481, hsa-miR-4708-5p, hsa-miR-548q, hsa-let-7g-5p, hsa-miR-3613-3p, hsa-miR-4472, hsa-miR-520e-3p, hsa-miR-7109-3p, hsa-miR-522-3p, hsa-miR-6512-3p, hsa-miR-455-3p, hsa-miR-5696, hsa-miR-6868-3p, hsa-miR-23c, hsa-miR-4254, hsa-miR-1301-5p, hsa-miR-637, hsa-miR-6849-3p, hsa-miR-574-5p, hsa-miR-644a, hsa-miR-5011-5p, hsa-miR-765,
hsa-miR-6781-3p, hsa-miR-3929, hsa-miR-328-3p, hsa-miR-6893-5p, hsa-miR-513a-5p, hsa-miR-6887-5p, hsa-miR-30a-5p, hsa-miR-106a-5p, hsa-miR-30d-5p, hsa-miR-6795-5p, hsa-miR-545-3p, hsa-miR-363-3p, hsa-miR-3617-5p, hsa-miR-4478, hsa-miR-5787, hsa-miR-4447, hsa-miR-520c-3p, hsa-miR-582-5p, hsa-let-7g-3p, hsa-let-7e-5p, hsa-miR-3937, hsa-miR-3074-3p, hsa-miR-370-5p, hsa-miR-4284, hsa-miR-4675,
hsa-miR-1247-3p, hsa-miR-4779, hsa-miR-2116-3p, hsa-miR-30c-5p, hsa-miR-621, hsa-miR-1193, hsa-miR-5008-3p, hsa-miR-650, hsa-miR-520b-3p, hsa-miR-6881-3p, hsa-miR-150-5p, hsa-miR-193b-5p, hsa-miR-4760-3p, hsa-miR-372-3p, hsa-miR-141-5p, hsa-miR-6864-3p, hsa-miR-1343-3p, hsa-miR-6077, hsa-miR-190a-3p, hsa-miR-4667-5p, hsa-miR-1238-3p, hsa-miR-16-5p, hsa-miR-6720-5p, hsa-miR-4463, hsa-miR-4492,
hsa-miR-4723-3p, hsa-miR-944, hsa-miR-5001-5p, hsa-miR-4539, hsa-miR-3118, hsa-miR-6504-3p, hsa-miR-3924, hsa-miR-6780a-3p, hsa-miR-130a-5p, hsa-miR-6746-5p, hsa-miR-374a-3p, hsa-miR-4537, hsa-miR-4745-5p, hsa-miR-4719, hsa-miR-583, hsa-miR-7-5p, hsa-miR-423-3p, hsa-miR-656-3p, hsa-miR-3650, hsa-miR-6124, hsa-miR-6877-3p, hsa-miR-545-5p, hsa-miR-297, hsa-miR-377-3p, hsa-miR-5582-3p,
hsa-miR-3935, hsa-miR-1229-5p
